positive regulation of integrin-mediated signaling pathway
Homo sapiens, Harmonizome dataset GO Biological Process Annotations 2015

Any process that activates or increases the frequency, rate or extent of integrin-mediated signaling pathway. (Gene Ontology, GO_2001046)

Link: http://amigo.geneontology.org/amigo/term/GO:2001046
Set type: biological process

Genes (7):
- CD63 (CD63 molecule)
- DAB2 (DAB adaptor protein 2)
- DMTN (dematin actin binding protein)
- EMP2 (epithelial membrane protein 2)
- FLNA (filamin A)
- LIMS1 (LIM zinc finger domain containing 1)
- LIMS2 (LIM zinc finger domain containing 2)
